Organism: Homo sapiens
Source: DisGeNET, all sources
Class: Congenital Abnormality

Score 0.3 or more (10):
- ACTB (actin beta)
- ACTG1 (actin gamma 1)
- FGD1 (FYVE, RhoGEF and PH domain containing 1)
- HOXA1 (homeobox A1)
- HOXB1 (homeobox B1)
- PAX3 (paired box 3)
- PAX6 (paired box 6)
- CRBN (cereblon)
- L2HGDH (L-2-hydroxyglutarate dehydrogenase)
- SPRED1 (sprouty related EVH1 domain containing 1)

Score 0.1 to 0.3 (28):
- TP73 (tumor protein p73)
- ADH1B (alcohol dehydrogenase 1B (class I), beta polypeptide)
- ADH1C (alcohol dehydrogenase 1C (class I), gamma polypeptide)
- COL1A1 (collagen type I alpha 1 chain)
- COL1A2 (collagen type I alpha 2 chain)
- GABRA2 (gamma-aminobutyric acid type A receptor subunit alpha2)
- GALC (galactosylceramidase)
- GJB2 (gap junction protein beta 2)
- HBB (hemoglobin subunit beta)
- HTR2A (5-hydroxytryptamine receptor 2A)
- IL10 (interleukin 10)
- CIITA (class II major histocompatibility complex transactivator)
- NFKBIL1 (NFKB inhibitor like 1)
- PDGFRA (platelet derived growth factor receptor alpha)
- PRKCSH (PRKCSH beta subunit of glucosidase II)
- PROC (protein C, inactivator of coagulation factors Va and VIIIa)
- SCN9A (sodium voltage-gated channel alpha subunit 9)
- SLC3A1 (solute carrier family 3 member 1)
- SLC22A4 (solute carrier family 22 member 4)
- TRPS1 (transcriptional repressor GATA binding 1)
- TP63 (tumor protein p63)
- SLC7A9 (solute carrier family 7 member 9)
- PADI4 (peptidyl arginine deiminase 4)
- ABCA12 (ATP binding cassette subfamily A member 12)
- PTPN22 (protein tyrosine phosphatase non-receptor type 22)
- CD244 (CD244 molecule)
- CEP290 (centrosomal protein 290)
- PGAP3 (post-GPI attachment to proteins phospholipase 3)

Score below 0.1, mostly text-mined (46):
ECM1, GH1, HTT, NFIA, AFP, ALX3, CASP6, CHRNG, CRP, DNM2, FGFR2, GAD1, GJB1, GLB1, HRAS, IDUA, CXCL8, LRP2, MAT1A, MECP2, MEF2C, MME, MMP9, PHYH, PMP22,
RASA1, RPS27, S100A1, S100B, SLC16A2, STAT3, NKX2-1, TNF, TTK, TTR, NR1H2, CUBN, MFN2, AGPAT1, RAB3GAP2, SACS, NPHP3, CEP83, FKRP, AMN, MPEG1

Disease: Congenital neurologic anomalies
UMLS: C0497552
